Organism: Homo sapiens
Source: Enrichr library Rare Diseases AutoRIF ARCHS4 Predictions
Set type: genes associated with a disease
Resource: https://amp.pharm.mssm.edu/geneshot/

Genes (200):
LRRC74B, SHISA9, PCM1, PPIL6, CPLANE1, MYOC, CHST6, LPP, COL11A1, NDNF, CEP126, DST, RILPL1, AL023806.1, TCTN2, LAMB1, NPHP1, IFT22, MTRFR, NOPCHAP1, GSTO2, DYNC2H1, NXNL2, MPDZ, DNAH2,
SBF2, KANSL1L, FGF10, CCDC14, ADAM32, NEDD4, DNAH6, OLA1P3, RP11-124L9.2, FER, CCDC169, FAM241A, ZNF793, MYH10, CPAMD8, PTPN14, DNAL1, REV3L, MCF2L2, NWD1, CYB5R5, RP11-455G16.1, AGO3, CFAP263, FAM47E,
FTO, ZNF280D, GLI3, KCNV1, LMX1B, CSPG4P12, GALR1, MBD5, TEX9, RP11-749H20.3, TMEM231, MID1, SLC4A11, CCDC122, DENND2B, CFAP54, AOPEP, CFAP91, CEP97, COL4A6, CDON, ZNF445, TEAD1, ZBTB20, COL8A1,
AP002962.1, TMEM45A, PCNX4, COLEC12, IFT81, EPPIN, ZC3H11D, CFAP69, TENM4, XRCC2, FBXO15, ZNF891, ODAD2, SMAD2, SFT2D2, COL5A2, TMEM213, TCAF2, ZNF621, ZSCAN30, MIPOL1, ATP9B, DCDC1, VPS13B, TIGD1,
SPATA6, NFATC4, PCDH7, ADGRA3, DNAH7, CSTPP1, EFCAB6, SPATA6L, ZNF37BP, LHFPL5, GOLGA2P5, IFT38, RFX3, CDH11, NF1, ZNF471, ARHGAP28, VWA3A, TMEM232, TOGARAM2, PEAK1, STK33, CLN5, BLOC1S6, FAM221A,
CC2D2A, TMEM212, SYNE2, GLIS3, EPB41L4A, SLC35E3, MGARP, ZBBX, CCDC30, GNRHR2, KCNE4, COL8A2, FBN1, PHIP, PTPRG, EVC, CEP112, RP11-307A17.2, HOOK3, DOCK7, CCDC40, CCDC125, ZNF37A, SANBR, ADAMTSL3,
PARVA, FAM228B, ZBTB8B, ALG10B, TSPAN6, MPV17L, SRGAP3, FAT4, INTU, PTPRM, C2orf81, HYDIN, CFAP221, ADGB, RBMS2, KATNAL1, SPEF2, ASTN2, ZDHHC15, DNAJC10, AFDN, KIAA2012, HNRNPA1P54, WTIP, FSTL1,
ARID1B, ASB3, SPATA17, FSIP2, PLEKHA5, ASPA, TCTN1, DNAH11, CFAP43, KIAA1328, ODF2L, COL12A1, UGGT2, DNAAF1, EFHC1, FAM227A, STARD9, RPAP2, FLRT2, MORC4, WDPCP, EFCAB12, PCDHA4, FRK, HTN1

Gene list: Renal dysplasia diffuse autosomal recessive
